Relations of Homo sapiens RBM15B in curated interaction databases, through Pathway Commons

RBM15B interacts with ALYREF (BioGRID) [PMID 19586903]; ANAPC15 (BioGRID) [PMID 33961781]; ANKRD50 (BioGRID) [PMID 33961781]; ATG16L1 (BioGRID) [PMID 30196744]; ATP6V0D2 (IntAct/BioGRID) [PMID 21988832]; BIRC3 (BioGRID) [PMID 30948266]; CCNT1 (IntAct/BioGRID) [PMID 24981860]; CCNT2 (BioGRID) [PMID 24981860]; CDC23 (IntAct/BioGRID) [PMID 25416956]; CDK9 (BioGRID) [PMID 24981860]; CEP170P1 (IntAct/BioGRID) [PMID 26496610]; CEP83 (BioGRID) [PMID 33961781]; CFAP141 (BioGRID) [PMID 33961781]; CHD4 (BioGRID) [PMID 28977666]; CIAO1 (IntAct/BioGRID) [PMID 24981860]; CSNK1D (BioGRID) [PMID 24981860]; CTTN (BioGRID) [PMID 24981860]; CUL7 (BioGRID) [PMID 31343991]; CYCS (BioGRID) [PMID 33961781]; DDX42 (BioGRID) [PMID 24981860]; DDX47 (BioGRID) [PMID 26344197]; DDX56 (BioGRID) [PMID 24981860]; DHX15 (BioGRID) [PMID 26344197]; DOT1L (BioGRID) [PMID 35850772]; DVL3 (IntAct/BioGRID) [PMID 32296183].
RBM15B interacts with EGR2 (IntAct/BioGRID) [PMID 21988832]; EPB41L2 (BioGRID) [PMID 24981860]; ERBB2 (IntAct/BioGRID) [PMID 31980649]; ESR1 (IntAct/BioGRID) [PMID 31527615]; ESR2 (BioGRID) [PMID 29509190]; EZH1 (BioGRID) [PMID 33961781]; FAM76B (BioGRID) [PMID 24981860]; GNL2 (BioGRID) [PMID 33961781]; H4C1 (BioGRID) [PMID 30804502]; H4C11 (BioGRID) [PMID 30804502]; H4C12 (BioGRID) [PMID 30804502]; H4C13 (BioGRID) [PMID 30804502]; H4C14 (BioGRID) [PMID 30804502]; H4C15 (BioGRID) [PMID 30804502]; H4C16 (BioGRID) [PMID 30804502]; H4C2 (BioGRID) [PMID 30804502]; H4C3 (BioGRID) [PMID 30804502]; H4C4 (BioGRID) [PMID 30804502]; H4C5 (BioGRID) [PMID 30804502]; H4C6 (BioGRID) [PMID 30804502]; H4C8 (BioGRID) [PMID 30804502]; H4C9 (BioGRID) [PMID 30804502]; HDLBP (BioGRID) [PMID 36244648]; HECW2 (BioGRID) [PMID 24163370]; HNRNPA1 (BioGRID) [PMID 34079125].
RBM15B interacts with IFI27L1 (BioGRID) [PMID 33961781]; IL13RA2 (IntAct/BioGRID) [PMID 28514442]; ISG15 (BioGRID) [PMID 16009940]; JPH3 (BioGRID) [PMID 33961781]; KDM5B (BioGRID) [PMID 19336002]; KLHL22 (IntAct/BioGRID) [PMID 28514442, 33961781]; LINC02910 (BioGRID) [PMID 33961781]; MAP1LC3A (IntAct) [PMID 20562859]; MATR3 (IntAct/BioGRID) [PMID 26496610]; MAX (BIND) [PMID 12808131]; MEPCE (BioGRID) [PMID 24981860]; METTL3 (IntAct/BioGRID) [PMID 26496610]; MYC (BIND/BioGRID) [PMID 12808131, 35013218]; MYCN (BioGRID) [PMID 35013218]; NAV2 (IntAct/BioGRID) [PMID 25416956]; NCAPH (IntAct/BioGRID) [PMID 26496610]; NCKIPSD (IntAct/BioGRID) [PMID 28514442, 33961781]; NSRP1 (BioGRID) [PMID 24981860]; NTRK1 (BioGRID) [PMID 25921289]; NUFIP2 (BioGRID) [PMID 24981860]; NXF1 (BioGRID) [PMID 19586903]; P4HA3 (IntAct/BioGRID) [PMID 28514442, 33961781]; PPIL4 (BioGRID) [PMID 24981860]; PPP1R10 (BioGRID) [PMID 24981860]; PSENEN (BioGRID) [PMID 33961781].
RBM15B interacts with PSMD14 (IntAct) [PMID 16169070]; RAD18 (BioGRID) [PMID 31076518]; RAF1 (BioGRID) [PMID 36244648]; RBBP5 (BioGRID) [PMID 23508102, 35271311]; RBM15 (IntAct/BioGRID) [PMID 19586903, 28514442, 33961781]; REPIN1 (IntAct/BioGRID) [PMID 28514442, 33961781]; RNF4 (BioGRID) [PMID 29180619]; SEM1 (BioGRID) [PMID 24515614]; SENP2 (BioGRID) [PMID 24981860]; SF3B4 (BioGRID) [PMID 24981860]; SNIP1 (BioGRID) [PMID 24981860]; SNRNP70 (BioGRID) [PMID 29802200]; SRPK2 (BioGRID) [PMID 26167880]; SUZ12 (BioGRID) [PMID 24457600]; TERF1 (BioGRID) [PMID 20811636]; TERF2 (BioGRID) [PMID 20811636]; THOC1 (IntAct/BioGRID) [PMID 26496610]; TMEM14B (BioGRID) [PMID 33961781]; TMSB4Y (BioGRID) [PMID 33961781]; TNNC1 (IntAct/BioGRID) [PMID 21988832]; TOX4 (BioGRID) [PMID 24981860]; TRIM23 (IntAct/BioGRID) [PMID 28514442, 33961781]; TRIM54 (IntAct/BioGRID) [PMID 31391242]; TRIM67 (BioGRID) [PMID 36215168]; UQCR11 (BioGRID) [PMID 33961781].
RBM15B interacts with USP11 (BioGRID) [PMID 22939629]; VIRMA (BioGRID) [PMID 29507755, 35271311]; WDR82 (BioGRID) [PMID 24981860]; WDR83 (IntAct/BioGRID) [PMID 26186194, 28514442, 33961781]; WFS1 (IntAct) [PMID 32814053]; WTAP (BioGRID) [PMID 35271311]; YWHAG (IntAct/BioGRID) [PMID 28514442, 33961781]; YWHAH (IntAct/BioGRID) [PMID 28514442, 33961781]; YY1 (BioGRID) [PMID 24981860]; ZC3H18 (IntAct/BioGRID) [PMID 28514442, 29298432, 33961781]; ZRANB1 (BioGRID) [PMID 35944360].